monilethrix 3
Danio rerio, Alliance of Genome Resources disease annotations

A hair disease that is characterized by periodic narrowing ('beading') along the hair shaft visible on microscopy and that has material basis in heterozygous mutation in the KRT83 gene on chromosome 12q13.

Identifier: DOID:0061153
Synonyms: MNLIX3
Parent terms: is a monilethrix
Evidence codes: IEA electronic annotation

Associated genes (1):
- zgc:136930 (zgc:136930): implicated via orthology, IEA based on KRT83 (Hsa)
